Organism: Caenorhabditis elegans
Source: Gene Ontology annotations
Aspect: biological process
Evidence codes: IEA electronic annotation

Genes annotated directly (1):
- bmk-1 (Kinesin-like protein): involved in, IEA

GO term: mitotic spindle formation (spindle phase one)
The cell cycle process in which the distance is lengthened between poles of the mitotic spindle during mitotic prophase.
Identifier: GO:0061804
Synonyms: mitotic spindle elongation during mitotic prophase; mitotic spindle elongation during prophase; mitotic spindle elongation during prophase and prometaphase
Parent terms: is a mitotic spindle organization; part of mitotic spindle elongation; part of mitotic spindle assembly
